Organism: Dictyostelium discoideum
Source: Gene Ontology annotations
Aspect: biological process
Evidence codes: IDA direct assay; IGI genetic interaction; IMP mutant phenotype

Genes annotated directly (6):
- DDB_G0291275 (hypothetical protein): acts upstream of or within, IMP PMID:22357942
- drkC (DRK subfamily protein kinase): acts upstream of or within, IMP PMID:17664333
- lmpA (lysosomal integral membrane glycoprotein): involved in, IDA PMID:30054386
- lvsB (BEACH domain-containing protein): involved in, IMP PMID:17488289
- pikA (phosphatidylinositol-4,5-diphosphate 3-kinase): acts upstream of or within, IGI with pikB PMID:9087443
- pikB (phosphatidylinositol-4,5-diphosphate 3-kinase): acts upstream of or within, IGI with pikA PMID:9087443

Further genes annotated to more specific terms (13):
- rabK1 (Rab GTPase)
- rabK3 (Rab GTPase domain-containing protein)
- DDB_G0294571 (Rab GTPase)
- rabN2 (Rab GTPase)
- rabL (GTP binding protein RARE7L)
- rab7A (Rab GTPase)
- rab7B (Rab GTPase)
- prpf4B (DYRK family protein kinase)
- pip5k3 (1-phosphatidylinositol-3-phosphate 5-kinase)
- DDB_G0276227 (ADP-ribosylation factor-related)
- rabN1 (Rab GTPase)
- rabK2 (Rab GTPase domain-containing protein)
- rabM (Rab GTPase)

GO term: phagolysosome assembly
The process that results in the fusion of a phagosome, a vesicle formed by phagocytosis, with a lysosome.
Identifier: GO:0001845
Parent terms: is a lysosome organization; is a vesicle organization; is a organelle assembly; part of phagocytosis; part of phagosome maturation
Child terms with annotated genes: phagosome-lysosome fusion (13)
